serotonin metabolic process
Rattus norvegicus, Gene Ontology annotations

The chemical reactions and pathways involving serotonin (5-hydroxytryptamine), a monoamine neurotransmitter occurring in the peripheral and central nervous systems, also having hormonal properties.

Identifier: GO:0042428
Synonyms: serotonin metabolism
Parent terms: is a phenol-containing compound metabolic process; is a indole-containing compound metabolic process
Child terms with annotated genes: serotonin biosynthetic process (5); serotonin catabolic process (2)
Aspect: biological process
Evidence codes: IBA biological aspect of ancestor; IDA direct assay; IMP mutant phenotype; ISO sequence orthology; ISS sequence or structural similarity

Genes annotated directly (4):
- Rnf180 (ring finger protein 180): acts upstream of or within, ISO | involved in, IBA
- Htr1a (5-hydroxytryptamine receptor 1A): involved in, ISS; ISO
- Maob (monoamine oxidase B): involved in, IBA
- Maoa (monoamine oxidase A): involved in, IDA PMID:11263670; IDA PMID:11754741; IMP PMID:11754741; IBA

Genes annotated directly: acts upstream of or within, ISO (7):
Pde1b, Mdga1, Btbd9, Grin2a, Atp2b2, Atp7a, Spr

Further genes annotated to more specific terms (6):
Tph2 Tph1 Cyp2d4 Cyp2d2 Ddc Aldh9a1
